Organism: Homo sapiens
Source: Enrichr library Elsevier Pathway Collection
Set type: genes taking part in a curated pathway
Resource: http://www.transgene.ru/disease-pathways/

Genes (94):
NFKBIA CD79B CCR7 LYN BLNK IRAK4 MMP9 CXCR3 CXCL9 MYD88 MAP2K4 SOS1 PLCB1 NFATC1 PLCG2 MAP2K2 TNFSF13 TCL1A TLR4 CCND3 PDPK1 MAP3K7 TLR2 TLR6 BTK
CCL19 TP53 CCL21 CD180 MAPK1 EIF2AK2 CXCL11 MAPK8 CD40LG ZAP70 CD38 ATM CXCL12 MDM2 TNFRSF17 CXCL10 FOS TIRAP PECAM1 MS4A1 MAP3K1 TNFSF13B LCK SHC1 BIRC5
TRAF6 TNFRSF13B BCL2 CASP9 MTOR CXCR5 CD79A MAPK3 JUN VCAM1 BAD PTK2B DLEU7 BAX IRF4 SRC CCL22 TLR9 ITPR1 FN1 TLR7 TLR1 CCL4 MIR16-1 SYK
CDC42 AKT1 ITGA4 MYC CXCR4 CCND2 GRB2 CD40 DAPK1 RAF1 BCL2L1 IRAK1 FOXO1 MIR15A RAC1 CDKN1B CXCL13 MCL1 CCL3

Gene list: B-Cell Chronic Lymphocytic Leukemia
